Organism: Mus musculus (genes given as human orthologs)
Source: Harmonizome dataset Allen Brain Atlas Adult Mouse Brain Tissue Gene Expression Profiles
Set type: tissue
Association: gene-tissue associations by differential expression of gene across tissues
Measurement: gene expression by in situ hybridization

High expression (180):
STAT2, CIDEA, LRRC14B, KIF12, PGM3, GRAP, PRRT4, BUD23, SLC7A2, TEX26, GFRA4, TCIRG1, AP1G2, MAP1B, FKBP11, TPD52L3, KRT16, PHIP, TMEM87A, KLK7, TCF15, OR51I1, BLOC1S6, FLT4, TUBA1B,
BCL2L13, RNF113A, GET3, ICAM4, RPRD2, RND3, ERICH1, RAB8A, CDCP2, WDR41, REG3A, ARMCX6, CHCHD2, GABRP, DTX3L, TEX55, LIPM, DACH2, EPRS1, BRIX1, RPA2, KCNQ4, TMEM207, NOL6, PWWP2B,
MOGS, MAK16, HMG20B, POMT1, NFASC, ORAI1, YTHDF3, RDH14, GDAP2, COPE, DBH, NOL9, TRAPPC2, DNMT3L, RASSF6, CYB5D1, CASP14, ETFBKMT, PHOSPHO1, EID3, MVB12B, MBTD1, OR4B1, SAP30L, POLR3G,
ABCA2, PPL, NDUFAB1, KDM2B, FAABTP, NOL12, ATP8B1, EXOC2, LRRC61, WDR5B, PRR14L, THRSP, XKR6, C19orf81, ARMCX2, TUBB2A, ZFAND2A, ARL14EPL, LSM4, APOA2, NIPBL, RETSAT, PCYT2, C9orf72, WNK1,
TMPRSS12, STK31, LYZL4, AP4B1, HOXD9, SGCA, ELMO1, MAP2K6, TFF3, TGM1, MAP3K9, G6PC2, PLIN5, EIF1AX, TMIGD1, TSEN2, SLC4A9, MRPL21, TOPBP1, GPSM3, TMEM213, ZNF335, DCP2, MRM3, CADM4,
TTC9C, TBC1D2, LGMN, KIF5A, CDV3, KASH5, RABEPK, NARS1, DET1, HEXD, ADAMTS7, PRELID3B, ADAMTS14, UPK3BL1, ACTA1, CDCA7, NUBP1, TEPSIN, WASHC3, MRPL18, RINL, KCNJ14, MUTYH, CCDC198, CBY2,
NR1D2, KATNIP, FES, PRAF2, GXYLT1, APOH, CD2AP, MRPL12, MNX1, TBC1D31, SURF2, ZNF449, LDHC, PSTK, SYT15, ZGRF1, KLHDC9, UFD1, TAGLN3, SLC29A2, GULP1, AGMAT, SLC16A1, CAND1, APLP1,
EPPIN-WFDC6, HPN, SLC6A2, ARHGAP15, KCTD15

Low expression (276):
KCNG3, SHISA2, ZNF551, NRROS, AP1S3, PCDHGB6, FSHR, FER1L5, MEIOC, RBM39, OR4K2, SLC46A2, PHETA2, FAM217B, SLC12A1, NSMCE4A, TERB1, ACSS1, RBM44, MYO1H, GLDC, TICAM1, HIC1, MRGPRX4, OR1I1,
OR10J5, RHBG, ADAMTSL1, H2AC15, MTARC2, DIPK1C, ARL4A, KCNK7, ALAS2, GPR33, ARL13A, SPATA25, OSMR, MARVELD1, PRG2, C1QTNF9B, OR6A2, PTCRA, SMAGP, POLQ, CCND2, ITGA1, COQ4, HOXA6, CFAP96,
TSACC, PCDHGB3, LRRC38, DUSP6, GPR20, ABHD15, NFYA, PCDHGA4, TDO2, AQP2, P2RY6, FMN1, OR2B11, CRY1, OSR2, ARGLU1, ITLN1, MAN1C1, KRTCAP3, TCEANC, PCSK4, GPA33, CYBB, MSX1, SYT16,
MUC20, FAM110D, CDH15, PRELID2, C8orf76, NAT8B, ACTN2, FAM227A, ZNF667, OR5J2, PKHD1L1, SPAM1, RHOH, IGFBP1, PCDHGA10, KL, NPAS2, RS1, PTX4, TNS3, ALG3, ACMSD, HPS1, RFX6, CCL5,
EN2, EPHX3, LEP, ODAD4, CTDSPL, SLMAP, NR2F2, OR10A2, MIXL1, EPHA2, MFGE8, SLAMF1, ARID5A, ZC3H6, KIF4A, PCDHGA1, PDZRN3, POF1B, RASAL3, SNX33, ZBTB37, UCHL5, CFAP141, SIPA1L1, NRTN,
LIPN, GPR35, DNAI3, EGR3, FEZF1, TRPM1, DRC11, TYRP1, BPIFA3, BMP2, KDM6A, E2F5, PDLIM5, CYP3A7, CNOT8, PCDHA6, SNRNP40, BHLHE23, MERTK, PKNOX2, TMEM114, NR3C1, ERBIN, UNC5D, PDX1,
TREM1, COL9A3, SLC16A7, DEFB116, SLC13A2, SIX5, PLK5, OR1J1, CDH1, NUMBL, PATE2, ZBTB39, ERCC6L, WT1, PMCH, SEC14L3, KAT2A, AMN1, TMEM47, FAT4, PDE7B, ENPP1, PRRG3, SPMIP8, IRF5,
ARMC10, RUNX3, L3MBTL3, CNGA1, MARCHF4, NDST1, MLIP, STAG3, GZMA, ARHGAP42, CDH12, RNF169, OPN3, PCDHGB1, ADAMTS20, HK3, AMPD1, MAPK4, SPACA1, F13A1, RGN, AASS, STUM, NFKBIL1, CSTF3,
LAMP3, SLC12A4, DRD1, EFNA2, RAD51C, CASP4, SPHK2, TMOD4, EPOR, SLC6A16, FJX1, DAGLA, TWIST2, ASTN1, CCDC63, SPATA24, EGFL6, LOC102288414, CPSF6, ACKR2, SASH3, PBLD, KMO, SELENON, SERP2,
CENPP, TSLIG2, LRR1, OR52J3, SEMA4C, PSME1, IQGAP2, CATSPERB, FOXC1, GEN1, CXCR1, PRKG2, GPR161, INTS14, CYP17A1, GUF1, PGK2, DBX2, GAL3ST2, DCLRE1A, DTL, CLTRN, TULP3, IFI16, SLC39A1,
RAB28, AGMO, FBXL3, PSD2, TNRC6C, NCCRP1, LAX1, GLCE, TAC1, WNT5A, SKA1, SLC8B1, C6orf15, CDK5, SLC37A1, DNTT, OR2T6, E2F2, TAS2R31, FRAS1, SMPD3, RNASE12, LOC152586, ZNF488, SUCLG2,
KCNF1

Gene list: lateral part of r3B
